Organism: Caenorhabditis elegans
Source: WormBase anatomy annotations

Genes expressed here (2):
- lin-17 (Frizzled-4): WBPaper00002543; WBPaper00045644
- mab-5 (Homeobox protein mab-5): WBPaper00001798

Structure: P11.pap
post-embryonic cell of pedigree P11.pap, only present in male animals.
Identifier: WBbt:0007821
Parent terms: is a male-specific; is a post-embryonic cell
